abolished transcription during nitrogen starvation
Schizosaccharomyces pombe, PomBase single-locus phenotype annotations

A cellular process phenotype in which transcription does not occur when the cell is subject to nitrogen starvation. All genes, or a specific subset of genes, may be affected.

Identifier: FYPO:0006148
Synonyms: abolished transcription during cellular response to nitrogen starvation; abolished transcription during nitrogen depletion; abolished transcription during nitrogen deprivation; abolished transcription during nitrogen limitation; abolished transcription during nitrogen starvation during vegetative growth; abolished transcription in response to nitrogen starvation
Parent terms: is a abolished transcription; is a decreased transcription during nitrogen starvation

Genes whose perturbation gives this phenotype (4):
- gtr2 (RagC/D GTPase Gtr2): gtr2delta (deletion, reporter gene assay) PMID:26689777
- lam2 (guanyl-nucleotide exchange factor Lam2): lam2delta (deletion, reporter gene assay) PMID:26689777
- npr2 (Npr2/3 complex subunit Npr2): npr2::kanMX4 (disruption, Null, reporter gene assay) PMID:26689777; npr2::ura4+ (disruption, Null, reporter gene assay) PMID:26689777
- npr3 (Npr2/3 complex subunit Npr3): npr3delta (deletion, reporter gene assay) PMID:26689777
